Organism: Sus scrofa
Source: Gene Ontology annotations
Aspect: biological process
Evidence codes: IEA electronic annotation; ISS sequence or structural similarity

Genes annotated directly (1):
- SOX4 (SRY-box transcription factor 4): involved in, ISS; IEA

GO term: pro-B cell differentiation
The process in which a precursor cell type acquires the specialized features of a pro-B cell. Pro-B cells are the earliest stage of the B cell lineage and undergo heavy chain D and J gene rearrangements, although they are not fully committed.
Identifier: GO:0002328
Synonyms: pro-B lymphocyte differentiation
Parent terms: is a lymphoid progenitor cell differentiation
